# mitotic spindle organization (GO:0007052)

Organism: Drosophila melanogaster
Source: FlyEnrichr library GO Biological Process GeneRIF Predicted zscore
Set type: genes predicted for the term from their co-expression with genes already linked to it

Genes (33):
Map205, ana1, Pi3K68D, BubR1, Ge-1, Mgtor, pav, sti, Cep135, trr, Iswi, hyd, snama, emb, scny, Spc105R, Nup98-96, Nup358, jumu, pds5, cmet, Dcr-1, Smurf, cnk, Chro,
mei-41, Mi-2, XNP, kto, Sym, Ino80, Cap-D2, rod
